Organism: Homo sapiens
Source: Harmonizome dataset PFOCR Pathway Figure Associations 2024
Set type: pathway
Association: protein-pathway associations extracted from figures in published literature
Measurement: association by literature curation

Genes (16):
- MTOR (mechanistic target of rapamycin kinase)
- SHH (sonic hedgehog signaling molecule)
- EGFR (epidermal growth factor receptor)
- ESR1 (estrogen receptor 1)
- HDAC2 (histone deacetylase 2)
- IGF1R (insulin like growth factor 1 receptor)
- IRS1 (insulin receptor substrate 1)
- AXL (AXL receptor tyrosine kinase)
- ZEB1 (zinc finger E-box binding homeobox 1)
- CD44 (CD44 molecule (IN blood group))
- SPP1 (secreted phosphoprotein 1)
- IGF2 (insulin like growth factor 2)
- KRAS (KRas proto-oncogene, GTPase)
- RHEB (Ras homolog, mTORC1 binding)
- HGF (hepatocyte growth factor)
- MUC1 (mucin 1, cell surface associated)

Set: PMC10295928__F5
MiRNA-assisted targeted therapy (Pathway Figure Optical Character Recognition, )
Study: PMC10295928
Link: https://pfocr.wikipathways.org/figures/PMC10295928__F5.html
